HES4 (hes family bHLH transcription factor 4)
Homo sapiens, ChEA3 tissue library, skin

Content: genes co-expressed with the factor in samples of this tissue

Co-expressed genes (300):
SPDYC CDC34 H1-0 ZNF703 CSNK1E ZNF768 GDI1 HMX1 SHISA8 FOXC1 H1-10 HOXB9 MNX1 RPS2 RHOXF1P3 LBX1 POU4F1 CRCT1 ISYNA1 RNASE7 BARHL2 KRT17P6 NKX2-5 CLIC3 CDX2
PRDM13 TMUB1 ATF4 CPTP EPS8L1 KRT23 DUSP8 PWWP2B SCX HEY1 NFKBIL1 ZNF503 FCHSD1 RNF40 NPAS1 RNF223 FAM50A NLRP10 DEFB103A GBX1 HSPB8 RP1-20N18.10 CYSRT1 UBALD1 ABHD8
PPP4C GPC5 ACP7 IFNL3P1 PRRT4 LCE3E CALY DEFB103B C19orf81 CLDN17 E2F6P4 HOXD13 CIMAP1D FBRS ATP6AP1 CRYGD SDCBP2 MAZ LCE1A ZNF282 RNF208 RP11-2C24.9 C1orf35 CBY2 LOC440461
CD2BP2 PRR14 CKB SGSM3 KCTD5 RNF187 CRB3 C15orf62 DEAF1 RP6-24A23.6 SESN2 UBE2M P2RX2 LCE2D SYCN SPRR2D PRSS8 FBXL19 PNP NOXA1 CTD-2410N18.5 SBF1 CLTB DAPK3 CDK16
EMD SPRR1B TMEM86A ATF3 AP000322.53 CH507-396I9.3 PDX1 ITPKC LMTK3 KDM5C ARC HOXC13 ZFTRAF1 MAP2K2 USP2 ADCK2 SPINK2 HOXA5 SPNS2 ATG2A RADX VPS37B PPP2R5B IVL ZMYND19
KCNG1 RNF225 PDIA2 HSPB1 ALKAL1 RPL39 RASGEF1C MDK CCK TMEM102 KLK5 CARD18 PIM3 SLC66A2 TRABD SCNN1B AGAP3 HBQ1 OACYLP RAC3 ZNF777 GSX2 AAMP C2CD4C GTPBP1
SNRNP70 NKX2-3 OTUD5 RNF39 RP11-345F18.1 CYP4F32P TMEM259 LCE1B PRCC FUZ BEX2 IER5 AMOT DNAJB2 ADIPOR1 SPRR2E ZNF205 HES5 GIPC1 PRR9 ANAPC2 RPS4X ZDHHC18 OGFR STK11
SH3GLB2 FKBP8 RABL6 SLC25A23 STRN4 ARF1 CRYBG2 GET4 C7orf57 SPATA2L DVL1 AC091813.2 B4GALNT3 MIB2 LCE4A UBAP1 KRT17 LLGL2 DENND1C HAND1 OVOL1 AKAP8L STX5 IFNL4 KLHL21
GLA KRTAP19-7 RRAD BSDC1 UBE2J2 PMAIP1 DHDH SLC27A4 DVL2 ILRUN C1QL4 CDC42EP1 FKBP15 KCTD11 ZNF653 MAFK FZR1 CSPG5 MBD1 ATP6V0C MBD3 GUK1 IRF2BP1 TBC1D10B GLB1L2
GATA4 SERPINB7 RP11-805F19.4 GSK3A DUS1L ARF5 LEMD2 KCTD17 MAFA PAQR4 RAET1L MAFG DEDD2 TPPP2 ZNF787 MOB2 KLK9 EEF1G PFKL NKX3-2 TNRC18P1 KRT75 UBALD2 VWA1 SSU72L5
ARL8A RASD2 CALCB EIF4EBP1 PCSK1N BORCS6 AP000936.1 RP1-43O17.2 RPL29 KRT80 SENP3 RPRM PICK1 SMIM45 IRF7 PLCXD2 TGM1 PHGDH RNF103-CHMP3 MST1P2 DNAJB1 GRK6 TRIR OR10AH1P GADD45B
TP53I13 LCE2C SOWAHC PPP1R15A EIF4A1 GPSM1 PRSS22 ATP12A HMGN1 INPP5J DGCR2 LONP1 ADAT3 TMEM238L SDR9C7 RP11-1223D19.5 PYCR2 YARS1 KCNK13 GSTM3P1 NWD2 GRB7 APH1A RP11-18M17.1 RP11-432M8.9
